Organism: Homo sapiens
Source: miEAA, GO Annotations indirect mature

microRNAs (60):
hsa-miR-498-5p hsa-miR-10b-5p hsa-miR-8062 hsa-miR-335-5p hsa-miR-6780b-5p hsa-miR-6768-3p hsa-miR-4518 hsa-miR-4755-3p hsa-miR-4533 hsa-miR-5196-5p hsa-miR-4279 hsa-miR-552-3p hsa-miR-455-3p hsa-miR-6747-3p hsa-miR-5089-5p hsa-miR-671-5p hsa-miR-6847-5p hsa-miR-4747-5p hsa-miR-125a-3p hsa-miR-3934-3p hsa-miR-6814-5p hsa-miR-676-3p hsa-miR-3928-3p hsa-miR-4722-3p hsa-miR-150-5p
hsa-miR-576-5p hsa-miR-296-3p hsa-miR-6891-5p hsa-miR-4694-3p hsa-miR-766-5p hsa-miR-6511b-5p hsa-miR-3915 hsa-miR-6727-3p hsa-miR-6778-3p hsa-miR-1266-5p hsa-miR-2355-3p hsa-miR-3173-3p hsa-miR-6750-5p hsa-miR-4284 hsa-miR-224-3p hsa-miR-6811-5p hsa-miR-5692a hsa-miR-1286 hsa-miR-199a-5p hsa-miR-6823-5p hsa-miR-522-3p hsa-miR-619-5p hsa-miR-4710 hsa-miR-4257 hsa-miR-4725-3p
hsa-miR-1976 hsa-miR-3163 hsa-miR-6822-5p hsa-miR-6783-5p hsa-miR-873-5p hsa-miR-24-3p hsa-miR-4271 hsa-miR-6758-5p hsa-miR-4722-5p hsa-miR-4753-5p

microRNA set: beta-glucosidase activity (GO:0008422)
